Organism: Homo sapiens
Source: Enrichr library Azimuth 2023
Set type: marker genes of a cell type
Resource: https://azimuth.hubmapconsortium.org/

Genes (9):
ACRBP, CABP5, CMTM5, GET1, GP9, GRAP2, ITGA2B, MAP3K7CL, PF4

Gene list: Lung v1-L2-Platelet/Megakaryocyte
